Hypocalcemic Seizures
Homo sapiens, Harmonizome dataset DisGeNET Gene-Disease Associations

Link: https://www.disgenet.org/browser/0/1/0/C1855841
Set type: disease
Association: gene-disease associations curated from genetic association studies
Measurement: genetic association by data aggregation from genome-wide association and other genetic association studies

Genes (11):
- CYP2R1 (cytochrome P450 family 2 subfamily R member 1)
- STX16 (syntaxin 16)
- GNAS (GNAS complex locus)
- TBCE (tubulin folding cofactor E)
- TNFRSF11A (TNF receptor superfamily member 11a)
- GCM2 (GCM transcription factor 2)
- CYP27B1 (cytochrome P450 family 27 subfamily B member 1)
- VDR (vitamin D receptor)
- FAM111A (FAM111 trypsin like peptidase A)
- CASR (calcium sensing receptor)
- GATA3 (GATA binding protein 3)
